Organism: Homo sapiens
Source: Harmonizome dataset Reactome Pathways 2024
Set type: pathway
Association: protein-pathway associations from curated pathways
Measurement: association by literature curation

Genes (62):
AR, H2BC13, H2AX, PKN1, H2BC15, MYL6, KLK2, H3-3A, YWHAB, PDPK1, H2BC14, RHOB, KDM1A, RHOA, YWHAZ, H2BC4, PPP1CB, H2AC6, CDC25C, H2BC12, PAK1, H2AC14, KLK3, MYL9, H3C15,
SFN, KDM4C, YWHAH, H2AB1, H3C8, H4C1, H2BC5, H2AZ2, MYH14, H2BC12L, RAC1, H2AC4, PKN3, H2AC20, MYH9, H2BC1, PPP1R12B, H2BC3, H2BC21, H2BC17, MYH10, H2AC18, PKN2, YWHAQ, NCOA2,
YWHAG, H2BC11, H2BC26, H2BC9, PPP1R12A, YWHAE, H2AC7, MYH11, RHOC, PPP1R14A, MYL12B, H2AJ

Gene list: RHO GTPases activate PKNs
Link: https://reactome.org/PathwayBrowser/#/R-HSA-5625740
